# gelatinous drop-like corneal dystrophy

Organism: Mus musculus
Source: Alliance of Genome Resources disease annotations
Evidence codes: IEA electronic annotation

An epithelial and subepithelial dystrophy that is characterized by severe corneal amyloidosis leading to blindness and that has material basis in homozygous or compound heterozygous mutation in the TACSTD2 gene which encodes the monoclonal antibody-defined, tumor-associated antigen GA733-1, on chromosome 1p32.

Associated genes (2):
- Tacstd2 (tumor-associated calcium signal transducer 2): implicated via orthology, IEA based on TACSTD2 (Hsa)
- Clu (clusterin): marker via orthology, IEA based on CLU (Hsa)

Identifier: DOID:0060449
Synonyms: amyloid corneal dystrophy, Japanese type; CDGDL; Corneal amyloidosis; GDCD; GDLD; GELATINOUS DROPLIKE CORNEAL DYSTROPHY
Parent terms: is a autosomal recessive disease; is a epithelial and subepithelial dystrophy; is a lattice corneal dystrophy
